negative regulation of cell integrity MAPK cascade
Nakaseomyces glabratus CBS 138, Gene Ontology annotations

Any process that stops, prevents or reduces the frequency, rate or extent of a cell integrity MAPK cascade.

Identifier: GO:1903138
Synonyms: negative regulation of cell integrity MAPK pathway
Parent terms: is a negative regulation of stress-activated MAPK cascade; is a regulation of cell integrity MAPK cascade
Regulates: negatively regulates cell integrity MAPK cascade
Aspect: biological process
Evidence codes: IEA electronic annotation

Genes annotated directly: acts upstream of or within, IEA (4):
- ASC1 (40S ribosomal protein RACK1 ASC1)
- CAGL0I09218g
- CAGL0K07117g
- CAGL0K10318g
